Transcription factor: KLF1 (KLF transcription factor 1)
Species: Homo sapiens
Database: ChEA3 tissue library, all tissues
Content: genes co-expressed with the factor in samples of this tissue

Co-expressed genes (300):
BLVRB, KEL, CA1, AHSP, TFR2, ANK1, EPB42, UROD, KCNH2, HMBS, GATA1, OSBP2, SMIM1, TSPO2, TAL1, NFE2, HBQ1, GYPA, LYL1, RHCE, TRIM10, MINPP1, NMNAT3, ERMAP, HBBP1,
FECH, SPTA1, HBD, PKLR, IFIT1B, ERFE, RHAG, UBAC1, ALAD, HBM, EPOR, GMPR, PIM1, TFRC, FAM117A, FAM178B, TMCC2, CNRIP1, GYPC, RFESD, MYC, RIPOR3, SPTB, SLC39A3, HBG2,
XK, CAT, GFI1B, NATD1, RCL1, EIF2AK1, ICAM4, HBG1, HEMGN, MPP1, CTC-756D1.1, SHARPIN, RBM38, FHDC1, MFSD2B, DMTN, SLX1A, TESC, HPS1, STRADB, FBXO7, YPEL4, LMO2, XPO7, NUDT4B,
NUDT4P2, MAF1, P2RX1, MIMS2, SLC38A5, RAB3IL1, TALDO1, CTNNBL1, FAM89A, EMID1, HBB, ABCB10, SLC6A9, UROS, RILP, SPN, HMGB2, OR2W3, RNF130, BCL2L1, E2F2, ANP32B, SLX1B, ACSS1, DHRS13,
MPST, NUDT4, SLC25A37, TFDP1, HBA1, CCDC61, PIGQ, ATP5IF1, NARF, ITGA2B, SLC4A1, RANBP10, NME4, STK11, DNAJC9, CBFA2T3, BMP2K, RASSF1, NHLRC1, GYPB, E2F4, SLC40A1, LPCAT3, REXO2, IFRD2,
MCRIP2P1, SLC25A15, TRIM58, SLC25A39, TMEM14C, NT5M, TLCD4, UCP2, STAT5A, SLC10A3, MPC2, BTK, RAD23A, GLRX5, YIF1B, GATA2, GYPE, RRP9, HK1, SIAH2, PSMG1, MFNG, SMIM10, TCF3P1, TANGO2,
ECH1, SACK1D, NT5C, LPIN2, PRSS57, ANKRD27, SLC10A4, RP13-672B3.2, ESPN, PHOSPHO1, TPSAB1, RNF123, MYB, CR1L, ARV1, CREG1, NR1H2, CPOX, PCYT2, GUCD1, ALAS2, OR2T32P, ASH2L, MAN2A2, BSG,
RNF10, CYTL1, CNPPD1, GADD45GIP1, PKIG, DDI2, S1PR4, TRAK2, FPGS, FERMT3, SLFN14, HNRNPAB, MRPS34, OAZ1, RNPS1, KCNN4, LDB1, DOK1, MIF, HBA2, PRDX2, SPATC1L, BLVRA, IDH2, PNMT,
PRSS21, PSMF1, MTHFR, PLD6, CLIC2, EMP3, FOSL1P1, GTF3A, DUT, HYAL3, GFUS, NPRL3, SLC43A3, FLOT2, CDC34, HHEX, TBC1D22B, ATG4D, EPB41, BSDC1, DPM2, DEFA4, DYRK3, TMEM14B, NUDC,
MAP2K3, PAQR9, FXN, SLBP, BBLN, SPNS1, RUVBL2, NMU, WDR18, ANKLE1, SLC25A38, AMMECR1, POLD1, YARS1, MED25, YDJC, GADD45A, ANKRD9, ARL6IP4, UNC13D, KMT5A, C1QBP, PYCR2, PPP1R14A, ICAM2,
PGLYRP1, RBM17, FOXO4, ASCC2, GBGT1, DENND10, MRPL12, BORCS6, RNF126, PPP4C, PRAME, H1-0, SLC1A5, TSPAN17, RBM14, POLE2, SLC25A6, ZNF777, DRAP1, DEFA1, PCCB, GPANK1, SLC43A1, EGFL7, CENPT,
RNF5, MIF4GD, PPT2, NMI, WNK1, AKAP8L, GPR146, NELFB, THOC6, ACSM3, STOM, GTPBP2, CSF1, PIP5K1B, SERPINB1, DCAF11, ABCB6, SCCPDH, CCNDBP1, EIF5A, NENF, SNRPA, CASP6, UBXN6, TSPAN32
